Gene set: HP_ABNORMALITY_OF_FACIAL_SOFT_TISSUE
Species: Homo sapiens
Database: MSigDB 2026.2.Hs, Human Phenotype Ontology
Description: Abnormality of facial soft tissue
Exact source: HP:0011799

Members (546):
ABCA1, ABCD1, ABCD3, ACADS, ACTA1, ACTB, ACTG1, ACTN2, ACTN4, ADA2, ADAMTS2, ADCY5, ADCY6, ADGRG1, ADNP, ADSS1, AGRN, AIP, AKT1, ALB, ALDH3A2, ALG14, ALG2, ALS2, AMER1,
AMPD2, ANAPC1, ANGPT1, ANKFY1, ANKH, ANLN, ANO5, ANTXR1, ANXA11, AP4B1, AP4E1, AP4M1, AP4S1, APOL1, ARHGAP24, ARHGDIA, ASAH1, ASXL1, ATCAY, ATP13A2, ATP1A2, ATP1A3, ATP6AP2, ATXN1, AVIL,
BAG3, BAP1, BAZ1B, BCL11A, BICRA, BIN1, BMS1, BORCS8, BTNL2, BUD23, CACHD1, CACNA1A, CACNA1S, CADM3, CAMK2G, CAMTA1, CAPN3, CC2D1A, CCBE1, CCDC22, CD2AP, CD96, CDH11, CFL2, CHAMP1,
CHCHD10, CHD7, CHKB, CHRNA1, CHRNB1, CHRND, CHRNE, CHRNG, CIDEC, CLCF1, CLCN7, CLIP2, CLTC, CNBP, CNTNAP1, COL12A1, COL13A1, COL1A1, COL4A1, COL4A3, COL5A1, COL5A2, COL6A1, COL6A2, COLQ,
COQ8B, COX10, COX15, COX18, COX6A2, COX6B1, CRB2, CRLF1, CRPPA, CRYAB, CTLA4, CTNNB1, DAAM2, DBH, DCTN1, DDHD2, DES, DHCR7, DHX30, DLL4, DMPK, DNAJB6, DNAJC13, DNAJC30, DNAJC6,
DNM1L, DNM2, DNMT3B, DOK7, DPAGT1, DPYSL5, DSE, DUOX2, DUOXA2, DUX4, DUX4L1, DYNC1H1, EBF3, EFEMP1, EIF4G1, EIF4H, ELFN1, ELN, EMP2, EPCAM, EPHB4, ERCC6, ERCC8, ESCO2, EYA1,
F12, FASTKD2, FBXO11, FBXO22, FBXO7, FKBP6, FKRP, FKTN, FLNC, FOXE1, FOXG1, FRG1, FRMD4A, FTL, GAA, GAN, GAPVD1, GBA1, GDAP1, GFPT1, GIGYF2, GIPC1, GJA1, GJC2, GLE1,
GLI3, GMPPB, GNA14, GNAQ, GNE, GNPTAB, GPC3, GPR101, GRIA3, GSN, GTF2I, GTF2IRD1, GTF2IRD2, HACD1, HAVCR2, HERC1, HESX1, HK1, HLA-DPA1, HLA-DPB1, HLA-DRB1, HMGCS1, HOXB1, HRAS, HS3ST6,
IFNG, IGSF3, INF2, IRF2BPL, IRF6, ITGA7, ITGB4, ITPR1, ITPR3, IYD, JAG2, JAM2, JPH1, KANK2, KAT6A, KBTBD13, KCNJ6, KCNK3, KCNK4, KCNK9, KCTD1, KDM4B, KDM5C, KIF1B, KLHL20,
KLHL40, KLHL41, KMT2D, KNG1, KNSTRN, KPTN, KRAS, KRT17, KY, LAMA2, LAMA5, LAMB2, LARGE1, LGI3, LHX3, LHX4, LIMK1, LMNA, LMNB2, LMOD3, LPIN1, LRIF1, LRP12, LRP4, LRP5,
LRRK2, LTBP4, LYN, MAGI2, MAN2B1, MAP3K20, MB, MDGA2, MECP2, MED12L, MED16, MEGF10, MEN1, METTL27, MGAT2, MGME1, MLH1, MPZ, MSH2, MSH6, MSTO1, MSX1, MT-CO1, MT-CO3, MT-TE,
MT-TL2, MT-TN, MT-TS1, MTM1, MTMR14, MTMR2, MTRFR, MUSK, MYD88, MYH7, MYL1, MYL2, MYMK, MYMX, MYO1E, MYOF, MYOT, MYPN, NARS2, NCF1, NDC1, NEB, NECTIN1, NEFL, NEU1,
NF2, NFU1, NGLY1, NKX2-1, NKX2-5, NLRP1, NOD2, NOTCH2NLC, NOTCH3, NPHS1, NPHS2, NRAS, NUP107, NUP133, NUP160, NUP205, NUP37, NUP85, NUP93, NUTM2B-AS1, OBSCN, OPA1, OSTM1, PABPN1, PAX2,
PAX7, PAX8, PCGF2, PDGFB, PEX1, PEX10, PEX11B, PEX12, PEX13, PEX14, PEX16, PEX19, PEX2, PEX26, PEX3, PEX5, PEX6, PI4KA, PIEZO1, PIK3CA, PIK3CD, PLA2G6, PLAA, PLCD1, PLCE1,
PLD4, PLEC, PLG, PLXND1, PMS1, PMS2, PNPT1, PODXL, POGZ, POLG, POLG2, POLR3A, POMP, POMT1, POMT2, POR, POU1F1, POU3F3, POU4F1, PPARG, PPFIA3, PPIB, PPP1CB, PPP2R1A, PPP2R2B,
PPP2R5D, PRDX3, PRKCG, PROP1, PRRT2, PRTN3, PSMB4, PSMB8, PSPH, PTDSS1, PTEN, PTPN22, PTPRO, PTRH2, PUF60, PURA, RAB11B, RBM8A, RBMX, RECQL4, REL, REV3L, RFC2, RHOBTB2, RILPL1,
RIN2, RNASEH1, RNU2-2, RNU4-2, RRM1, RRM2B, RYR1, RYR3, SALL4, SATB2, SBF2, SCN1A, SCN2A, SCN4A, SCO1, SCO2, SELENON, SEMA3E, SERPING1, SET, SETBP1, SF3B2, SGCD, SH3TC2, SHANK3,
SHMT2, SIX1, SIX5, SLC12A6, SLC18A2, SLC18A3, SLC19A3, SLC1A3, SLC25A21, SLC25A4, SLC25A42, SLC26A2, SLC26A4, SLC29A3, SLC2A1, SLC30A10, SLC30A9, SLC35C1, SLC39A14, SLC52A2, SLC52A3, SLC5A5, SLC5A7, SLC6A3, SMARCB1,
SMARCE1, SMCHD1, SMO, SNCA, SNUPN, SNX10, SNX14, SOST, SOX18, SPEG, SPINK5, SPR, SPTBN1, SPTBN2, SPTBN4, SQSTM1, SRD5A3, SRPX2, SRRM2, STAC3, STAG2, STRADA, STX1A, SUCLA2, SUFU,
SUMF1, SUPT16H, SURF1, SYNE1, SYNJ1, SYT2, TACO1, TBC1D8B, TBL2, TCIRG1, TECPR2, TERT, TET3, TFAP2A, TG, TGFB1, TGFBI, TGFBR2, TK2, TMEM270, TNFRSF1A, TNFSF11, TNNC2, TNNT1, TOP3A,
TOR1A, TP63, TPM2, TPM3, TPO, TPP2, TRAF7, TREX1, TRIM32, TRPC6, TRPM3, TRPV4, TSC1, TSC2, TSHB, TSHR, TTN, TUBB3, TUBB6, TWNK, TXNL4A, UBA1, UBA2, UBE2T, UNC80,
VCP, VPS13B, VPS35, VPS35L, VPS37D, WARS2, WASHC5, WT1, XPNPEP2, XPO1, XRCC2, XYLT2, YARS1, YME1L1, YY1, ZBTB11, ZC4H2, ZMIZ1, ZMPSTE24, ZNHIT3, ZSCAN10
